Set: H3K4me1_Fetal Lung (part 1 of 2)
Species: Homo sapiens
Database: Harmonizome dataset Roadmap Epigenomics Histone Modification Site Profiles
Set type: histone modification site profile
Association: gene-histone modification site profile associations by modification of histone near gene in cell or tissue
Measurement: histone DNA-binding by ChIP-seq

Genes (4107):
AADAT, AAMDC, AAMP, AARSD1, ABAT, ABCA2, ABCA5, ABCA9, ABCB4, ABCC13, ABCC3, ABCD1, ABCD2, ABCG2, ABCG4, ABHD1, ABHD14A, ABHD14A-ACY1, ABHD14B, ABHD17B, ABHD6, ABI2, ABI3, ABITRAM, ABLIM2,
ABRAXAS1, ABT1, ABTB1, ACACA, ACAD10, ACAD8, ACADS, ACAN, ACAT2, ACBD4, ACBD6, ACCS, ACE, ACER2, ACER3, ACO2, ACOT7, ACOX2, ACOXL, ACP7, ACSF2, ACSF3, ACTN2, ACTR3C, ACTR5,
ACTR6, ACY1, ACYP2, ADA, ADAM15, ADAM17, ADAM19, ADAM8, ADAM9, ADAMTS12, ADAMTS16, ADAMTS19, ADAMTS20, ADAMTS4, ADAMTS7, ADAMTSL1, ADAP2, ADCYAP1R1, ADGRD2, ADGRF3, ADH4, ADIPOQ, ADORA1, ADORA2A-AS1, ADPRH,
ADPRS, ADRA1A, AFAP1L1, AFG1L, AFG2A, AGBL2, AGBL4, AGBL5, AGK, AGMAT, AGPAT5, AGT, AHCTF1, AHCY, AHI1, AHI1-DT, AHNAK, AHSA1, AIDA, AIF1L, AIFM2, AIFM3, AK8, AK9, AKAP12,
AKR7A2, AKR7A3, AKTIP, ALB, ALDH16A1, ALDH1A3, ALDH1L1, ALDH3A2, ALDH5A1, ALG12, ALG14, ALG1L2, ALG2, ALG5, ALG6, ALG8, ALK, ALKAL1, ALKBH1, ALKBH4, ALKBH6, ALLC, ALOX5, ALPK2, ALS2CL,
ALX4, ALYREF, AMDHD1, AMIGO1, AMIGO2, AMT, AMZ1, ANAPC1, ANAPC11, ANAPC15, ANG, ANGPT4, ANGPTL1, ANKDD1A, ANKFY1, ANKRD18B, ANKRD19P, ANKRD22, ANKRD27, ANKRD28, ANKRD29, ANKRD31, ANKRD33, ANKRD36BP2, ANKRD45,
ANKRD6, ANKRD63, ANKRD9, ANKS1A, ANKS1B, ANKS3, ANO5, ANPEP, ANTKMT, ANXA7, AOC2, AOC3, AOX1, AOX2P, AP1G1, AP1M1, AP3B2, AP4E1, AP5Z1, APBA3, APBB1, APBB2, APEH, APLF, APLP2,
APOA1, APOA5, APOBEC3B, APOBEC3C, APOBEC3D, APOBEC3F, APOBEC3H, APOD, APOE, APOL6, APOM, AQP4-AS1, ARAP1, ARC, ARFIP2, ARG2, ARHGAP18, ARHGAP22, ARHGAP26, ARHGAP28, ARHGAP33, ARHGAP42, ARHGAP45, ARHGDIB, ARHGDIG,
ARHGEF10L, ARHGEF28, ARHGEF3, ARIH2OS, ARL1, ARL16, ARL4D, ARL5B, ARL5C, ARL6IP1, ARL6IP4, ARMC1, ARMC3, ARMC6, ARMS2, ARPC4, ARPC4-TTLL3, ARRDC1, ARRDC1-AS1, ART5, ARV1, AS3MT, ASB1, ASB13, ASB2,
ASCC3, ASCL1, ASIC1, ASNS, ASNSD1, ASPG, ATAD3B, ATF2, ATF5, ATF6B, ATG10, ATG13, ATG16L2, ATG2B, ATG4B, ATG4C, ATG4D, ATG9A, ATOH1, ATOSA, ATOX1, ATP10D, ATP13A2, ATP1A2, ATP1A3,
ATP2C1, ATP5MC2, ATP5MC3, ATP5ME, ATP6AP1, ATP6AP2, ATP6V0A1, ATP6V0D1, ATP6V1C2, ATP6V1E2, ATP7B, ATP8A1, ATP8A2, ATP8B2, ATP8B3, ATPAF2, ATRAID, ATRNL1, AUP1, AURKB, B3GALNT1, B3GALT5-AS1, B3GALT6, B3GLCT, B3GNT4,
B4GALNT2, B4GALNT3, B4GALNT4, B4GALT6, BAALC-AS2, BABAM1, BABAM2, BAD, BAHCC1, BAHD1, BANF1, BATF, BATF2, BATF3, BAX, BBOF1, BBOX1, BBS1, BBS12, BBS5, BBS7, BCAM, BCAS3, BCAT2, BCCIP,
BCDIN3D, BCKDHA, BCKDHB, BCL10, BCL2L12, BCL3, BCO1, BCO2, BCOR, BCRP3, BCS1L, BDNF, BEND6, BET1L, BFAR, BHLHE40, BHMT, BHMT2, BICD1, BICRAL, BIRC2, BIRC7, BLM, BLNK, BLOC1S2,
BLOC1S3, BLOC1S5, BLOC1S5-TXNDC5, BLTP1, BLTP2, BLVRB, BLZF1, BMAL2, BMI1, BMPR1B, BOLA1, BOLA3, BOLA3-DT, BOP1, BORA, BPHL, BRAP, BRCA1, BRD1, BRD9, BRF2, BRINP3, BRIX1, BRME1, BRMS1,
BRMS1L, BROX, BRWD1-AS1, BSN, BSN-DT, BST2, BTBD10, BTBD6, BTF3, BTG3, BTN3A2, BUB1, BUD31, C10orf71, C11orf65, C12orf56, C12orf60, C14orf119, C14orf39, C15orf40, C16orf46, C18ORF21, C18orf54, C18orf63, C19orf12,
C19orf38, C19orf44, C19orf47, C19orf73, C1orf115, C1orf198, C1orf210, C1orf226, C1orf50, C1orf53, C1orf56, C1QTNF3, C1RL-AS1, C1S, C20orf96, C22orf23, C2CD3, C2CD4C, C2orf15, C2orf76, C3orf38, C3orf49, C3orf52, C3orf62, C3orf80,
C4BPB, C4orf33, C4orf36, C4orf51, C5orf22, C5orf24, C5orf52, C5orf63, C6, C6orf118, C6orf141, C7orf25, C7orf57, C8orf33, C9orf78, C9orf85, CA11, CA13, CA3, CA4, CA5B, CA7, CA8, CABLES1, CABP1,
CABYR, CACNA1C, CACNA1D, CACNA1E, CACNA1S, CACNA2D3, CACNB3, CACNB4, CACTIN-AS1, CALCB, CALCR, CALCRL, CAMK1, CAMK1D, CAMK2N2, CAMTA2, CANX, CAP1, CAP2, CAPG, CAPN10, CAPN13, CAPSL, CAPZA1, CARD16,
CARD19, CARD9, CARMIL3, CARS1, CASC3, CASP12, CASQ1, CASTOR1, CAT, CATIP, CATSPERT, CATSPERZ, CAV3, CAVIN2, CBX2, CBX4, CBX8, CBY1, CC2D1A, CC2D1B, CC2D2B, CCAR2, CCDC121, CCDC122, CCDC124,
CCDC13, CCDC134, CCDC137, CCDC138, CCDC157, CCDC159, CCDC167, CCDC170, CCDC171, CCDC174, CCDC178, CCDC18, CCDC180, CCDC181, CCDC183, CCDC185, CCDC186, CCDC28A, CCDC3, CCDC38, CCDC39, CCDC43, CCDC61, CCDC62, CCDC7,
CCDC81, CCDC82, CCDC83, CCDC85B, CCKAR, CCL11, CCL25, CCNA1, CCNE1, CCNE2, CCNF, CCNI, CCNJ, CCNQ, CCPG1, CCRL2, CCSER1, CD1D, CD226, CD2AP, CD300A, CD300LG, CD320, CD34, CD36,
CD4, CD46, CD48, CD55, CD72, CD8A, CD8B, CD9, CD93, CDADC1, CDC16, CDC23, CDC42BPB, CDC42EP5, CDC42SE2, CDCA3, CDCA5, CDCP1, CDCP2, CDHR1, CDK10, CDK18, CDK5RAP1, CDKL2, CDKN2B,
CDKN2B-AS1, CDT1, CEACAM1, CECR2, CECR3, CELF3, CELSR2, CELSR3, CEMP1, CENATAC, CENPBD1P, CENPE, CENPH, CENPM, CENPP, CENPS, CENPS-CORT, CENPW, CEP104, CEP126, CEP131, CEP135, CEP15, CEP162, CEP170B,
CEP250, CEP76, CEP85L, CETP, CFAP119, CFAP126, CFAP144, CFAP161, CFAP210, CFAP251, CFAP263, CFAP299, CFAP36, CFAP418, CFAP44, CFAP46, CFAP52, CFAP53, CFAP61, CFAP69, CFAP73, CFAP74, CFAP90, CFAP91, CFAP95,
CFLAR-AS1, CFTR, CGGBP1, CGREF1, CH25H, CHAC1, CHAD, CHAF1B, CHCHD1, CHCHD5, CHCHD6, CHD8, CHEK2, CHERP, CHI3L1, CHIC1, CHLSN, CHMP1A, CHMP1B, CHMP2A, CHMP4A, CHMP5, CHN2, CHP2, CHRD,
CHRDL2, CHRM1, CHRNA5, CHRNA7, CHRNB2, CHRNB4, CHRNG, CHST13, CHST5, CHST8, CHSY3, CHTF18, CHTF8, CHUK, CIAO1, CIB2, CIBAR1, CIBAR1-DT, CIDECP1, CIMAP3, CIMIP2B, CIMIP2C, CIMIP6, CISH, CIT,
CIZ1, CKAP5, CKLF, CKLF-CMTM1, CKM, CLCN2, CLCN5, CLCNKB, CLDN1, CLDN11, CLDN12, CLDN19, CLDN22, CLDN5, CLEC11A, CLEC2A, CLEC5A, CLGN, CLIC3, CLIC6, CLIP1, CLIP2, CLPTM1, CLPTM1L, CLSTN3,
CLVS2, CLYBL, CMAHP, CMC1, CMKLR2, CMPK2, CMSS1, CMTM2, CMTM3, CMTM8, CMYA5, CNEP1R1, CNGB3, CNOT9, CNPY2, CNTLN, CNTN1, CNTN5, CNTN6, CNTNAP2, CNTNAP5, COA4, COA5, COA6, COASY,
COCH, COG2, COG8, COL11A1, COL14A1, COL17A1, COL19A1, COL1A2, COL22A1, COL25A1, COL4A3, COL4A4, COL4A6, COL5A1, COL5A2, COL8A1, COLEC10, COLGALT2, COLQ, COMMD10, COMMD4, COMMD7, COMT, COPE, COPS2,
COPS5, COPS6, COPS7A, COQ10A, COX14, COX15, COX4I1, COX5B, COX7A2, CPA1, CPA5, CPA6, CPEB1, CPLANE2, CPNE3, CPNE5, CPNE8, CPSF3, CPSF4, CPT1A, CPT1C, CPVL, CPXM1, CR1, CR1L,
CR2, CRACDL, CRACR2A, CRAT, CREB3L4, CREBRF, CREG2, CRELD1, CRELD2, CRIP3, CRTAC1, CRYAB, CRYBB1, CRYBG1, CRYL1, CSDC2, CSF1, CSF1R, CSF2, CSNK1E, CSNK1G1, CSPG4, CSPG5, CSRNP3, CST5,
CTBS, CTDSP1, CTNNA1, CTR9, CTSF, CTSO, CTSS, CTSZ, CTXN3, CUL7, CUTC, CWC15, CWC25, CXADR, CXCL1, CXCL10, CXCL17, CXCL3, CXCL5, CXCR2, CYB561, CYB561D1, CYB561D2, CYB5D1, CYB5R1,
CYB5R2, CYBA, CYCS, CYFIP1, CYP26C1, CYP2S1, CYP3A43, CYP4B1, CYP4F12, CYP4F24P, CYP4V2, CYP51A1, CYTL1, DAB2IP, DAW1, DBF4, DBF4B, DBI, DBX2, DCAF13, DCAF15, DCAF4, DCAKD, DCTN2, DCTN5,
DCTPP1, DCUN1D1, DDAH1, DDB1, DDC, DDIT3, DDIT4L, DDX1, DDX12P, DDX19A, DDX19B, DDX21, DDX23, DDX41, DDX49, DDX52, DDX55, DDX56, DDX60, DDX60L, DEAF1, DEDD2, DEF6, DELE1, DENND2C,
DENND3, DENND6B, DENR, DEPDC5, DERL2, DES, DEXI, DFFB, DGAT2, DGCR6, DGCR6L, DGKA, DGKG, DGKH, DGKK, DHDH, DHFR, DHRS11, DHRS12, DHRS3, DHRS4, DHRS4L1, DHRS7, DHX29, DHX35,
DHX38, DHX57, DIDO1, DIPK1C, DIRAS1, DIRAS2, DIS3, DISP3, DKFZP434A062, DKK1, DKK4, DLAT, DLG2, DLGAP1, DLL3, DLX1, DLX3, DMAC2, DMAP1, DMGDH, DMKN, DMRT1, DMRT3, DNAAF10, DNAAF19,
DNAAF3, DNAAF5, DNAAF8, DNAH10, DNAH12, DNAH6, DNAH8, DNAH9, DNAI2, DNAI3, DNAI7, DNAJB1, DNAJB2, DNAJB8-AS1, DNAJC10, DNAJC11, DNAJC18, DNAJC27, DNAJC27-AS1, DNAJC28, DNAJC5B, DNAJC7, DNAL1, DNAL4, DNER,
DNHD1, DNPH1, DOC2GP, DOCK9, DOK1, DOK4, DOK5, DOK7, DOLPP1, DONSON, DOP1B, DPCD, DPEP1, DPH3, DPH5, DPH6, DPM1, DPP3, DPP9, DPY19L3, DPY30, DPYSL3, DPYSL5, DRAM1, DRAXIN,
DRC5, DRC9, DRD1, DRD2, DRG1, DRG2, DROSHA, DSC2, DSCAM, DSN1, DSP, DTD1, DTL, DTNA, DTWD2, DTX3L, DTYMK, DUS2, DUSP1, DUSP12, DUSP15, DUSP18, DUSP9, DVL2, DXO,
DYDC1, DYDC2, DYNLRB2, DYNLT2, DYNLT5, DYRK1B, DZANK1, E2F4, E2F8, EAF1, EAF2, EBF2, EBF3, ECD, ECE2, ECEL1P2, ECI1, ECI2, ECM2, ECSIT, EDEM1, EDN1, EDNRA, EEF1AKMT1, EEF1AKMT3,
EEF1B2, EEF2, EFCAB13, EFCAB7, EFL1, EFNA4, EFNB3, EFTUD2, EGF, EGOT, EGR3, EHBP1, EHBP1L1, EHMT1, EIF1AD, EIF2B1, EIF2B2, EIF2B5, EIF2S1, EIF2S3, EIF3G, EIF3I, EIF3K, EIF4A3, EIF4E1B,
EIF4ENIF1, EIF5A2, EIF5B, EIF6, ELAC2, ELAVL3, ELAVL4, ELK4, ELMO1, ELMO3, ELOB, ELOC, ELOF1, ELOVL1, ELOVL2, ELOVL3, ELP1, ELP2, ELP3, ELP4, ELP6, EMC1, EMILIN1, EMILIN3, EML1,
EML5, EMP3, EMX1, ENG, ENHO, ENKD1, ENO4, ENPP1, ENPP5, ENSA, ENTPD5, ENTPD7, ENTR1, ENTREP2, ENY2, EOMES, EPB41L1, EPB41L5, EPHA1, EPHA3, EPHA5, EPHA6, EPHA7, EPHX2, EPHX3,
EPHX4, EPN3, EPO, EPOP, ERAL1, ERAP1, ERC2, ERCC1, ERCC6, EREG, ERG28, ERGIC3, ERI1, ERI2, ERICH3, ERICH6B, ERMAP, ERMARD, ERMN, ERO1B, ESCO2, ESRP1, ESRP2, ESRRG, ESS2,
ESYT1, ESYT3, ETFRF1, ETNPPL, ETS1, ETV1, ETV7, EVC2, EVPLL, EVX2, EXO1, EXOC1, EXOC3, EXOC3-AS1, EXOSC5, EXT2, EXTL1, F10, F13A1, F2, F2RL1, F7, FA2H, FAAP100, FABP3,
FABP7, FAF2, FAHD1, FAHD2A, FAHD2B, FAIM, FAIM2, FAM110A, FAM114A2, FAM120A2P, FAM135A, FAM149B1, FAM151B, FAM161A, FAM161B, FAM162A, FAM168B, FAM184B, FAM185A, FAM186B, FAM193A, FAM193B, FAM201A, FAM20A, FAM216A,
FAM216B, FAM221A, FAM222B, FAM229B, FAM24B, FAM24B-CUZD1, FAM32A, FAM3B, FAM3C, FAM41C, FAM47E-STBD1, FAM53A, FAM53C, FAM78B, FAM81A, FAM86C1P, FAM86DP, FANCD2, FANCE, FAP, FARSA, FASTKD3, FAXC, FBF1, FBH1,
FBLL1, FBLN7, FBXL18, FBXL19, FBXL20, FBXL22, FBXL6, FBXO17, FBXO2, FBXO24, FBXO27, FBXO36, FBXO38, FBXO4, FBXO40, FBXO46, FBXO48, FBXW2, FBXW9, FCGRT, FCHSD1, FCRL6, FCSK, FDX2, FDXACB1,
FEN1, FER, FER1L5, FEZF1, FGF1, FGF10, FGF12, FGF14, FGF14-IT1, FGF5, FGF7, FGF8, FGFR1OP2, FGL2, FHIP1A, FHIT, FHL2, FHOD3, FIBIN, FICD, FIG4, FIGNL1, FIRRM, FITM1, FKBP10,
FKBP11, FKBP4, FKBP8, FLACC1, FLCN, FLJ16779, FLJ36777, FLJ42393, FLJ44635, FLJ45513, FLT1, FLT3, FLYWCH2, FMO2, FN3K, FN3KRP, FNDC4, FNTB, FOSL1, FOXD1, FOXD2, FOXD3, FOXE1, FOXH1, FOXI2,
FOXM1, FOXRED1, FOXRED2, FRA10AC1, FREM2, FREM3, FREY1, FRMD3, FRMPD1, FRZB, FSTL4, FTCD, FTCDNL1, FUBP3, FUOM, FUT3, FUT9, FXN, FXYD1, FXYD2, FXYD3, FXYD5, FXYD6, FYB2, FYRD1,
FYTTD1, FZD6, G0S2, G6PC3, G6PD, GABPA, GABRA2, GABRA3, GABRD, GABRG3, GADL1, GAK, GALC, GALK1, GALK2, GALNS, GALNT12, GALNTL6, GAMT, GAN, GART, GAS5, GAS6, GATA2, GATA4,
GATD1, GATD3, GBA3, GBGT1, GBP5, GBX1, GBX2, GCC1, GCC2, GCDH, GCFC2, GDAP2, GDE1, GDF15, GDF2, GDF3, GDPD1, GEMIN4, GEMIN6, GEMIN8, GEN1, GET1, GET4, GGA3, GGACT,
GGH, GGT1, GGT5, GHRL, GHRLOS, GID4, GIMAP1, GIMAP1-GIMAP5, GIN1, GINS2, GIPC2, GJA3, GJB6, GJC3, GLB1, GLB1L2, GLB1L3, GLDC, GLDN, GLIPR1L2, GLMN, GLMP, GLO1, GLOD4, GLRA4,
GLRX, GLS2, GLT8D1, GM2A, GMDS, GMEB1, GMIP, GMPPB, GNAL, GNAT1, GNAT2, GNAZ, GNG11, GNG3, GNG4, GNMT, GNPNAT1, GNPTG, GNRHR2, GNS, GOLGA1, GOLM2, GOLPH3L, GON7, GPALPP1,
GPAM, GPAT3, GPATCH1, GPATCH3, GPATCH4, GPBAR1, GPC2, GPD1, GPD2, GPHA2, GPHN, GPM6A, GPN1, GPNMB, GPR101, GPR12, GPR135, GPR137C, GPR143, GPR17, GPR176, GPR183, GPR19, GPR6, GPR62,
GPR68, GPR83, GPRC5C, GPRIN2, GPS1, GPSM1, GRB14, GREB1, GREB1L, GREM1, GREM2, GREP1, GRIK1, GRIK3, GRIN2A, GRIN3A, GRIP1, GRK1, GRK4, GRM2, GRM3, GRM8, GRN, GRPEL1, GRWD1,
GSDMD, GSDME, GSPT1, GSS, GSTCD, GSTM4, GSTO2, GTF2F2, GTF2H1, GTF2H3, GTF3C2, GTF3C3, GTF3C5, GTSE1, GTSE1-DT, GULP1, GUSBP5, GYS1, H2AC8, H2BC10, H2BC17, H2BC26, H2BC5, H2BC8, H3C3,
H3C6, H3C8, H4C3, H4C9, HABP2, HACD4, HACE1, HACL2, HAGH, HAP1, HAR1A, HAR1B, HAUS3, HAUS5, HAVCR1, HAX1, HCAR1, HCG25, HCK, HCRTR2, HDAC1, HDAC3, HDAC6, HDAC9, HDDC3,
HDHD3, HEATR1, HECW1, HELQ, HELZ2, HEMK1, HEPN1, HERC3, HES1, HES2, HES7, HEXIM1, HGS, HGSNAT, HHAT, HHIPL1, HIRA, HLA-H, HLA-L, HMCES, HMGA1, HMGB4, HMGCL, HMGN4, HMX1,
HNRNPAB, HNRNPUL1, HOPX, HOTTIP, HOXA13, HOXA9, HOXB13, HOXB8, HOXC10, HOXD1, HOXD11, HOXD4, HOXD9, HPDL, HPF1, HPGD, HPS1, HPS5, HPSE, HR, HRAS, HRCT1, HRH3, HROB, HS3ST3B1,
HS3ST6, HS6ST3, HSCB, HSD11B1L, HSD17B14, HSD3B1, HSD52, HSF1, HSF2BP, HSPA12A, HSPA8, HSPA9, HSPB2, HSPB2-C11orf52, HSPB3, HSPB6, HSPBP1, HTATIP2, HTR1E, HTR1F, HTR2C, HTR3A, HTR6, HTR7, HTRA1,
HTRA4, HVCN1, HYKK, HYPK, IARS1, IBSP, ICA1L, ICAM1, ICAM2, ICAM5, ICE1, IDH3A, IDH3B, IDNK, IDO1, IDS, IDUA, IFI27L2, IFI30, IFI44L, IFNLR1, IFRD1, IFT20, IFT22, IFT27,
IFT56, IGFBP1, IGFBP3, IGFL2, IGFL4, IGHMBP2, IGSF9, IGSF9B, IKBKE, IKBKG, IKZF1, IL12A, IL13RA1, IL15, IL17D, IL17REL, IL23A, IL27RA, IL33, IL4I1, IL5RA, ILDR2, IMMP1L, IMP4, INA,
INAFM1, INF2, ING5, INHA, INHBB, INIP, INKA2, INO80, INPP1, INPP4B, INPP5F, INPP5J, INPPL1, INSM2, INSR, INTS12, INTS13, INTS15, INTS4, INTS7, IPPK, IQCB1, IQCN, IRAG1, IRAG2,
IRAK1BP1, IRF6, IRGQ, IRS4, IRX3, IRX4, IRX6, ISCU, ISLR2, ISM1, ISM2, ISX, ISY1, ISY1-RAB43, ITGA3, ITGAE, ITGB1BP1, ITGB3, ITGB3BP, ITIH3, ITPK1-AS1, ITPKA, ITPR2, IWS1, JAG2,
JAM2, JAZF1, JKAMP, JMJD4, JMJD6, JMJD7, JMJD7-PLA2G4B, JOSD2, JPH1, JPH2, JRKL, KANK1, KAT2A, KATNB1, KBTBD8, KCMF1, KCNA1, KCNA3, KCNAB2, KCNB2, KCNC3, KCNC4, KCND1, KCND2, KCNF1,
KCNG3, KCNG4, KCNH1, KCNH7, KCNIP2, KCNIP3, KCNIP4, KCNJ13, KCNK12, KCNK13, KCNK2, KCNK7, KCNN1, KCNN2, KCNQ5, KCNS2, KCNT1, KCNT2, KCNV1, KCP, KCTD11, KCTD13, KCTD18, KCTD19, KCTD8,
KDF1, KDM4D, KDSR, KIAA0319, KIAA0319L, KIAA0930, KIAA1143, KIAA1210, KIAA1217, KIAA1614, KIF15, KIF18A, KIF18B, KIF19, KIF1A, KIF21A, KIF21B, KIF23, KIF27, KIF3B, KISS1, KL, KLB, KLC2, KLC3,
KLHDC1, KLHDC10, KLHDC7A, KLHDC8A, KLHL14, KLHL23, KLHL26, KLHL32, KLKB1, KLRG2, KMO, KMT5C, KNDC1, KPNA2, KRAS, KREMEN2, KRIT1, KRT10-AS1, KRT13, KRT17, KRT222, KRT7, KRT71, KRTAP3-1, KRTCAP3,
KSR2, KXD1, L3HYPDH, L3MBTL1, L3MBTL3, LACC1, LACTB, LAIR1, LAMA2, LAMA3, LAMA4, LAMB2, LAMP1, LAMTOR2, LAMTOR4, LAPTM5, LAYN, LBH, LBX2, LCAT, LCTL, LDB3, LDHA, LDHD, LDLRAD4,
LDLRAP1, LEF1, LEFTY1, LEFTY2, LEPR, LEPROT, LETMD1, LGALS8-AS1, LGR6, LHFPL1, LHFPL3, LIAS, LIG1, LIMA1, LIMD2, LIMK2, LIMS2, LIN37, LIN7A, LIN7B, LIN9, LINC00028, LINC00160, LINC00161, LINC00265,
LINC00310, LINC00313, LINC00324, LINC00327, LINC00339, LINC00466, LINC00467, LINC00473, LINC00475, LINC00511, LINC00574, LINC00593, LINC00615, LINC00619, LINC00652, LINC01549, LINC02716, LINC02872, LINC02880, LINGO2, LIPT2, LITAF, LLGL2, LLPH, LMF1,
LMF2, LMNA, LMOD3, LMTK1, LMTK3, LOC100126784, LOC100128398, LOC100128531, LOC100128714, LOC100129027, LOC100129316, LOC100129361, LOC100130093, LOC100130264, LOC100130417, LOC100130950, LOC100130987, LOC100130992, LOC100131655, LOC100132146, LOC100134368, LOC100134868, LOC100240735, LOC100270804, LOC100272217,
LOC100287015, LOC100288181, LOC100288842, LOC100379224, LOC100499484, LOC100499489, LOC100505478, LOC100505715, LOC100506023, LOC100506083, LOC100506085, LOC100506178, LOC100506314, LOC100507250, LOC100507351, LOC100507373, LOC100507462, LOC100507557, LOC100652768, LOC113230, LOC148413, LOC150776, LOC151484, LOC152225, LOC155060,
LOC1720, LOC257396, LOC283299, LOC283332, LOC283731, LOC284023, LOC284798, LOC284865, LOC285626, LOC286189, LOC339529, LOC339593, LOC339874, LOC344967, LOC375196, LOC389033, LOC389332, LOC389705, LOC392232, LOC399815, LOC400548, LOC440461, LOC441025, LOC494127, LOC554206,
LOC63930, LOC643733, LOC643923, LOC644554, LOC644838, LOC645434, LOC646999, LOC648987, LOC728024, LOC728392, LOC728743, LOC728819, LOC729966, LOC730101, LOC81691, LPAR5, LPCAT4, LPIN1, LPIN2, LPIN3, LRCH4, LRFN2, LRFN3, LRFN4, LRGUK,
LRP10, LRP1B, LRP2, LRP3, LRRC10B, LRRC15, LRRC17, LRRC23, LRRC25, LRRC26, LRRC28, LRRC34, LRRC40, LRRC42, LRRC46, LRRC56, LRRC61, LRRC71, LRRCC1, LRRK2, LRRN2, LRTM2, LRWD1, LSM10, LSM5,
LSS, LTAP1, LTC4S, LUZP2, LVRN, LY6S-AS1, LY86, LY96, LYAR, LYN, LYPD2, LYPD3, LYPD5, LYPLA2, LYPLAL1, LYRM2, LYRM9, LYSET, LYSMD2, LZIC, LZTS2, LZTS3, MAB21L1, MAB21L2, MACROH2A2,
MAD2L1, MAGEL2, MAGI1, MAGI2-AS3, MAGOHB, MAIP1, MAK16, MALT1, MAMDC2, MAN2A2, MAN2B2, MAN2C1, MANBAL, MANEA, MANSC1, MAP1A, MAP1LC3B2, MAP1LC3C, MAP1S, MAP2K4, MAP2K5, MAP3K13, MAP3K4, MAP4K1, MAP6,
MAP6D1, MAP7D2, MAPK11, MAPK12, MAPK13, MAPK3, MAPK8IP1, MAPKAPK3, MAPKAPK5, MAPKAPK5-AS1, MARCHF1, MARCHF3, MARCHF4, MASP1, MAST2, MAT2B, MATN3, MATN4, MBP, MBTPS1, MC1R, MC4R, MCC, MCCC1, MCEE,
MCF2L2, MCM10, MCM5, MCM8, MCMDC2, MCOLN2, MCOLN3, MCPH1, MCRIP1, MCTP1, MCTP2, MDGA2, MDH2, MDS2, ME1, MEAK7, MED11, MED12L, MED14, MED18, MED19, MED23, MED6, MED7, MEF2D
